rhoc
Homo sapiens, Harmonizome dataset GeneRIF Biological Term Annotations

ras homolog family member C. This gene encodes a member of the Rho family of small GTPases, which cycle between inactive GDP-bound and active GTP-bound states and function as molecular switches in signal transduction cascades. Rho proteins promote reorganization of the actin cytoskeleton and regulate cell shape, attachment, and motility. The protein encoded by this gene is prenylated at its C-terminus, and localizes to the cytoplasm and plasma membrane. It is thought to be important in cell locomotion. Overexpression of this gene is associated with tumor cell proliferation and metastasis. Multiple alternatively spliced variants, encoding the same protein, have been identified. [provided by RefSeq, Jul 2008] (NCBI Entrez Gene Database, 389)

Set type: biological term
Association: gene-biological term associations from literature-supported statements describing functions of genes
Measurement: association by literature curation

Genes (47):
- AKT1 (AKT serine/threonine kinase 1)
- AMFR (autocrine motility factor receptor)
- ARHGAP1 (Rho GTPase activating protein 1)
- ARHGEF3 (Rho guanine nucleotide exchange factor 3)
- BGLAP (bone gamma-carboxyglutamate protein)
- CCN6 (cellular communication network factor 6)
- ERBB2 (erb-b2 receptor tyrosine kinase 2)
- ESR1 (estrogen receptor 1)
- ETS1 (ETS proto-oncogene 1, transcription factor)
- FMNL2 (formin like 2)
- FZD4 (frizzled class receptor 4)
- G3BP1 (G3BP stress granule assembly factor 1)
- HOPX (HOP homeobox)
- HOXD10 (homeobox D10)
- IL6 (interleukin 6)
- IQGAP1 (IQ motif containing GTPase activating protein 1)
- ITGA5 (integrin subunit alpha 5)
- ITGAV (integrin subunit alpha V)
- JUN (Jun proto-oncogene, AP-1 transcription factor subunit)
- KISS1 (KiSS-1 metastasis suppressor)
- LAMTOR1 (late endosomal/lysosomal adaptor, MAPK and MTOR activator 1)
- LNX1 (ligand of numb-protein X 1)
- LUM (lumican)
- MAP3K20 (mitogen-activated protein kinase kinase kinase 20)
- MAPK12 (mitogen-activated protein kinase 12)
- MAPK14 (mitogen-activated protein kinase 14)
- MAPK3 (mitogen-activated protein kinase 3)
- MIR10B (microRNA 10b)
- MIR493 (microRNA 493)
- MKI67 (marker of proliferation Ki-67)
- MYL1 (myosin light chain 1)
- NOTCH1 (notch receptor 1)
- PLEKHG6 (pleckstrin homology and RhoGEF domain containing G6)
- PLXNB1 (plexin B1)
- PRDX6 (peroxiredoxin 6)
- PRKCE (protein kinase C epsilon)
- PTK2B (protein tyrosine kinase 2 beta)
- PTP4A3 (protein tyrosine phosphatase 4A3)
- RAP1GDS1 (Rap1 GTPase-GDP dissociation stimulator 1)
- RHOA (ras homolog family member A)
- RHOB (ras homolog family member B)
- RHOC (ras homolog family member C)
- ROCK1 (Rho associated coiled-coil containing protein kinase 1)
- ROCK2 (Rho associated coiled-coil containing protein kinase 2)
- S1PR2 (sphingosine-1-phosphate receptor 2)
- SDC2 (syndecan 2)
- STAT3 (signal transducer and activator of transcription 3)
